Organism: Bos taurus
Source: Gene Ontology annotations
Aspect: biological process
Evidence codes: IBA biological aspect of ancestor; IEA electronic annotation; ISS sequence or structural similarity

Genes annotated directly (4):
- CGAS (cyclic GMP-AMP synthase): involved in, ISS; IBA; IEA
- HSP90AA1 (heat shock protein 90 alpha family class A member 1): involved in, ISS
- IL23A (interleukin 23 subunit alpha): involved in, IBA; IEA
- PQBP1 (polyglutamine binding protein 1): involved in, ISS

Genes annotated directly: involved in, IEA (15):
DTX3L, IL12B, IL12RB1, IL23R, MAVS, PARP9, PTPN22, PYCARD, SELENOK, SIN3A, STING1, TRAF3IP2, TRIM6, ZC3H12A, ZDHHC1

GO term: positive regulation of defense response to virus by host
Any host process that results in the promotion of antiviral immune response mechanisms, thereby limiting viral replication.
Identifier: GO:0002230
Synonyms: positive regulation of antiviral response by host; up regulation of antiviral response by host; up-regulation of antiviral response by host; upregulation of antiviral response by host
Parent terms: is a regulation of defense response to virus by host
